Organism: Mus musculus
Source: miEAA, NPInter mature

microRNAs (10):
mmu-miR-185-5p, mmu-miR-217-5p, mmu-miR-33-5p, mmu-miR-3473a, mmu-miR-5127, mmu-miR-532-5p, mmu-miR-5624-3p, mmu-miR-6540-5p, mmu-miR-665-3p, mmu-miR-882

microRNA set: NONMMUG021660
